ZNF250 (Homo sapiens): relations recorded in curated interaction databases

ZNF250 interacts with ANKRD50 (IntAct/BioGRID) [PMID 32296183]; APOBEC3C (IntAct/BioGRID) [PMID 32296183]; BEGAIN (IntAct/BioGRID/HPRD) [PMID 16189514]; BTN2A1 (HPRD) [PMID 16189514]; CALCOCO2 (IntAct) [PMID 30886144]; CARD10 (IntAct/BioGRID) [PMID 32296183]; CARD9 (IntAct/BioGRID) [PMID 25416956, 32296183]; CBX3 (BioGRID) [PMID 34079125]; CBY2 (IntAct/BioGRID) [PMID 32296183]; CCDC102B (IntAct/BioGRID) [PMID 25416956]; CCDC125 (IntAct/BioGRID) [PMID 32296183]; CCDC136 (IntAct/BioGRID) [PMID 25416956, 32296183]; CCDC6 (IntAct/BioGRID) [PMID 32296183]; CCDC85B (IntAct/BioGRID/HPRD) [PMID 16189514]; CDCA7L (IntAct/BioGRID) [PMID 25416956]; CDR2 (IntAct/BioGRID) [PMID 32296183]; CDR2L (IntAct/BioGRID) [PMID 32296183]; CEP44 (IntAct/BioGRID/HPRD) [PMID 16189514]; CEP63 (IntAct/BioGRID) [PMID 32296183]; CEP70 (IntAct) [PMID 30886144]; CUL3 (BioGRID) [PMID 35563538]; DDX39A (BioGRID) [PMID 32393512]; DPPA2 (IntAct/BioGRID/HPRD) [PMID 16189514]; DRC3 (IntAct/BioGRID) [PMID 32296183]; DVL2 (IntAct/BioGRID/HPRD) [PMID 16189514, 27107012].
ZNF250 interacts with FAM124A (IntAct/BioGRID) [PMID 25416956]; FAM161A (IntAct/BioGRID) [PMID 32296183]; FDXACB1 (IntAct/BioGRID) [PMID 32296183]; FHL5 (IntAct/BioGRID) [PMID 32296183]; FMR1 (IntAct) [PMID 31413325]; GAS8 (IntAct/BioGRID) [PMID 32296183]; GMCL1 (IntAct/BioGRID) [PMID 25416956]; GMNN (IntAct/BioGRID) [PMID 32296183]; GNPTAB (IntAct/BioGRID) [PMID 25416956]; GOLGA2 (IntAct/BioGRID/HPRD) [PMID 16189514, 25416956, 27107012, 32296183]; GOLGA6L9 (IntAct/BioGRID) [PMID 32296183]; GRAP2 (IntAct/BioGRID) [PMID 32296183]; GRIPAP1 (IntAct/BioGRID) [PMID 32296183]; GUCD1 (IntAct/BioGRID) [PMID 32296183]; HEXIM2 (BioGRID) [PMID 21516116]; HMBOX1 (IntAct/BioGRID) [PMID 32296183]; HOMEZ (BioGRID) [PMID 32296183]; HOOK1 (IntAct/BioGRID/HPRD) [PMID 16189514]; HOOK2 (IntAct/BioGRID/HPRD) [PMID 16189514, 32296183]; HSF2BP (IntAct/BioGRID) [PMID 32296183]; KASH5 (IntAct/BioGRID) [PMID 25416956]; KIFC3 (IntAct/BioGRID) [PMID 32296183]; KRT31 (IntAct/BioGRID) [PMID 32296183]; KRT40 (IntAct/BioGRID) [PMID 25416956, 32296183]; KRTAP10-3 (BioGRID) [PMID 25416956].
ZNF250 interacts with KRTAP10-7 (IntAct/BioGRID) [PMID 25416956]; KRTAP10-8 (IntAct/BioGRID) [PMID 32296183]; KRTAP4-12 (IntAct/BioGRID/HPRD) [PMID 16189514]; LDOC1 (IntAct/BioGRID/HPRD) [PMID 16189514, 31515488, 32296183]; LMO2 (IntAct/BioGRID) [PMID 32296183]; LTF (IntAct/BioGRID) [PMID 26186194, 28514442]; LZTS1 (IntAct/BioGRID) [PMID 32296183]; LZTS2 (IntAct/BioGRID) [PMID 25416956]; MAGOHB (IntAct/BioGRID) [PMID 25416956]; MEOX2 (BioGRID) [PMID 32296183]; MID2 (IntAct/BioGRID) [PMID 25416956]; MTUS2 (IntAct/BioGRID) [PMID 25416956, 27107012]; MYF5 (IntAct/BioGRID) [PMID 32296183]; NDEL1 (IntAct/BioGRID) [PMID 32296183]; NEXN (IntAct/BioGRID) [PMID 32296183]; NINL (IntAct/BioGRID) [PMID 16189514]; NXF1 (IntAct/BioGRID) [PMID 32296183]; PIBF1 (BioGRID) [PMID 32296183]; PICK1 (IntAct/BioGRID) [PMID 32296183]; PLEKHF2 (IntAct/BioGRID) [PMID 21516116, 25416956]; PRDM14 (IntAct/BioGRID) [PMID 32296183]; PRPF31 (IntAct/BioGRID) [PMID 25416956, 25910212]; RICTOR (BioGRID) [PMID 35973513]; RIGI (BioGRID) [PMID 32513696]; RNF4 (BioGRID) [PMID 29180619].
ZNF250 interacts with RUBCN (IntAct/BioGRID) [PMID 32296183]; RUNDC3A (IntAct/BioGRID) [PMID 32296183]; SPECC1L (IntAct/BioGRID) [PMID 32296183]; SPINT1 (IntAct/BioGRID) [PMID 26186194, 28514442, 33961781]; SPRED2 (IntAct/BioGRID) [PMID 32296183]; SSX2IP (IntAct/BioGRID) [PMID 25416956, 32296183]; STX11 (IntAct) [PMID 30886144]; STX1A (IntAct/BioGRID) [PMID 32296183]; SYNE4 (IntAct/BioGRID) [PMID 25416956]; TFF1 (IntAct/BioGRID) [PMID 25416956]; TMCC2 (IntAct/BioGRID) [PMID 25416956]; TNK1 (IntAct/BioGRID) [PMID 32296183]; TNNT1 (IntAct/BioGRID) [PMID 21900206]; TNS2 (IntAct/BioGRID) [PMID 25416956]; TOP3B (IntAct/BioGRID) [PMID 32296183]; TPM2 (IntAct/BioGRID) [PMID 26186194, 28514442]; TRAF1 (BioGRID) [PMID 21516116]; TRAF2 (IntAct/BioGRID) [PMID 32296183]; TRIM23 (IntAct/BioGRID/HPRD) [PMID 16189514, 32296183]; TRIM27 (IntAct/BioGRID) [PMID 25416956]; TRIM28 (IntAct/BioGRID) [PMID 28514442, 33961781, 35271311]; TRIM41 (IntAct/BioGRID) [PMID 25416956, 32296183]; TRIM54 (IntAct/BioGRID) [PMID 25416956, 32296183]; UBE3A (IntAct/BioGRID) [PMID 29426014]; YJU2B (IntAct/BioGRID) [PMID 32296183].
ZNF250 interacts with ZBTB43 (IntAct/BioGRID) [PMID 32296183]; ZBTB6 (IntAct/BioGRID) [PMID 32296183]; ZBTB8A (IntAct/BioGRID) [PMID 16189514, 32296183]; ZBTB8B (HPRD) [PMID 16189514]; ZC4H2 (IntAct/BioGRID) [PMID 21516116, 25416956, 32296183]; ZCCHC13 (IntAct/BioGRID) [PMID 32296183]; ZCCHC7 (IntAct/BioGRID) [PMID 32296183]; ZFP1 (IntAct/BioGRID) [PMID 32296183]; ZNF165 (IntAct/BioGRID/HPRD) [PMID 16189514, 32296183]; ZNF175 (IntAct/BioGRID) [PMID 25416956]; ZNF202 (IntAct/BioGRID) [PMID 32296183]; ZNF330 (IntAct/BioGRID) [PMID 32296183]; ZNF345 (IntAct/BioGRID) [PMID 32296183]; ZNF460 (IntAct/BioGRID) [PMID 25416956]; ZNF473 (IntAct/BioGRID) [PMID 25416956]; ZNF547 (IntAct/BioGRID) [PMID 32296183]; ZNF57 (IntAct/BioGRID) [PMID 32296183]; ZNF572 (IntAct/BioGRID) [PMID 32296183]; ZNF587 (IntAct) [PMID 30886144]; ZNF639 (IntAct/BioGRID) [PMID 32296183]; ZNF648 (IntAct/BioGRID) [PMID 32296183]; ZNF668 (IntAct/BioGRID) [PMID 32296183]; ZNF768 (IntAct/BioGRID) [PMID 32296183]; ZNF792 (IntAct/BioGRID) [PMID 32296183]; ZNF837 (IntAct/BioGRID) [PMID 32296183].
ZNF250 interacts with ZRANB1 (IntAct/BioGRID) [PMID 32296183].